microRNA set: positive regulation of exit from mitosis (GO:0031536)
Species: Mus musculus
Database: miEAA, GO Annotations indirect mature

microRNAs (26):
- mmu-miR-5135
- mmu-miR-3089-5p
- mmu-miR-3082-5p
- mmu-miR-29b-2-5p
- mmu-miR-130b-3p
- mmu-miR-5101
- mmu-miR-181b-5p
- mmu-miR-5119
- mmu-miR-1195
- mmu-miR-292a-5p
- mmu-miR-3106-5p
- mmu-miR-129-1-3p
- mmu-miR-129-5p
- mmu-miR-298-5p
- mmu-miR-3064-5p
- mmu-miR-363-5p
- mmu-miR-24-3p
- mmu-miR-706
- mmu-miR-1199-5p
- mmu-miR-3085-3p
- mmu-miR-290a-5p
- mmu-miR-138-5p
- mmu-miR-1896
- mmu-miR-546
- mmu-miR-709
- mmu-miR-129-2-3p
